# defense response to Gram-negative bacterium (GO:0050829)

Organism: Drosophila melanogaster
Source: FlyEnrichr library GO Biological Process 2018
Set type: genes annotated to a Gene Ontology biological process

Genes (121):
slif, CG6429, AttC, CG42359, spz, LysE, CG8492, Traf4, faf, IKKbeta, Prosalpha6T, AttA, Pp1alpha-96A, Atg6, CG30060, Ars2, aub, Tasp1, htl, LysD, GstO2, Sr-CI, Fadd, mtd, Vap33,
CG17919, LysX, HBS1, EMRE, Hr78, wun, PGRP-SD, CecA2, NUCB1, PDCD-5, Ubc7, Crag, Dro, SP2353, kug, Tak1, Spn38F, SPE, LysB, CG7798, CG17917, CecC, sick, LanB1, Cyp6a20,
LysP, MED6, DptB, CG10298, LysS, DptA, unc-45, CG32795, CecB, Nsun5, Rel, Hat1, Mtk, Coq2, CG7054, TM9SF4, egr, CG16756, CG42564, Kots, Glyp, Ide, imd, CBP, CG11159,
key, Etl1, CG6180, RluA-2, CG30062, betaCOP, CG14411, Su(var)2-10, spirit, PGRP-LC, Diap2, subdued, insc, akirin, Tep2, Dredd, a5, DPCoAC, Rala, AttD, edin, SamDC, Dci, dome, Nxt1,
Fit1, CG6168, Pebp1, sphinx2, CG33493, AttB, Listericin, Sec31, upd1, CG16799, sphinx1, sax, CecA1, CG6421, cathD, CG13994, Tim10, Drs, CG6426, Wwox, CG14722
